Gene set: abnormal limb bud morphology
Species: Mus musculus (genes given as human orthologs)
Database: Harmonizome dataset MPO Gene-Phenotype Associations
Description: any structural anomaly of the mesenchymal outgrowth on the lateral trunk of the embryo that develops into the limbs (Mammalian Phenotype Ontology, MP_0005650)
Link: http://www.informatics.jax.org/searches/Phat.cgi?id=MP:0005650
Set type: phenotype
Association: gene-phenotype associations from phenotyping studies of knockout mice
Measurement: association by various assays depending on phenotype

Genes (60):
- ALDH1A2 (aldehyde dehydrogenase 1 family member A2)
- ALX4 (ALX homeobox 4)
- BMP7 (bone morphogenetic protein 7)
- CCNF (cyclin F)
- CHUK (component of inhibitor of nuclear factor kappa B kinase complex)
- CSNK2A1 (casein kinase 2 alpha 1)
- DKK1 (dickkopf Wnt signaling pathway inhibitor 1)
- ELP1 (elongator acetyltransferase complex subunit 1)
- EN1 (engrailed homeobox 1)
- FGF10 (fibroblast growth factor 10)
- FGFR1 (fibroblast growth factor receptor 1)
- FGFR2 (fibroblast growth factor receptor 2)
- FN1 (fibronectin 1)
- FUZ (fuzzy planar cell polarity protein)
- GAS1 (growth arrest specific 1)
- GLI3 (GLI family zinc finger 3)
- GPR161 (G protein-coupled receptor 161)
- GREM1 (gremlin 1, DAN family BMP antagonist)
- HAND1 (heart and neural crest derivatives expressed 1)
- HAND2 (heart and neural crest derivatives expressed 2)
- HUS1 (HUS1 checkpoint clamp component)
- IFT88 (intraflagellar transport 88)
- INTU (inturned planar cell polarity protein)
- JAG2 (jagged canonical Notch ligand 2)
- KIF7 (kinesin family member 7)
- LRP4 (LDL receptor related protein 4)
- LRP6 (LDL receptor related protein 6)
- MDGA2 (MAM domain containing glycosylphosphatidylinositol anchor 2)
- MECOM (MDS1 and EVI1 complex locus)
- MYCN (MYCN proto-oncogene, bHLH transcription factor)
- NOG (noggin)
- OFD1 (OFD1 centriole and centriolar satellite protein)
- OSR1 (odd-skipped related transcription factor 1)
- P4HA1 (prolyl 4-hydroxylase subunit alpha 1)
- PBX1 (PBX homeobox 1)
- PITX1 (paired like homeodomain 1)
- RAD51D (RAD51 paralog D)
- RDH10 (retinol dehydrogenase 10)
- RECK (reversion inducing cysteine rich protein with kazal motifs)
- RPGRIP1L (RPGRIP1 like)
- RSPO2 (R-spondin 2)
- SALL4 (spalt like transcription factor 4)
- SFN (stratifin)
- SHH (sonic hedgehog signaling molecule)
- SIRT1 (sirtuin 1)
- SMO (smoothened, frizzled class receptor)
- SP8 (Sp8 transcription factor)
- STIP1 (stress induced phosphoprotein 1)
- TBX15 (T-box transcription factor 15)
- TBX3 (T-box transcription factor 3)
- TBX4 (T-box transcription factor 4)
- TBXT (T-box transcription factor T)
- TCF7L1 (transcription factor 7 like 1)
- TCTN2 (tectonic family member 2)
- TMEM107 (transmembrane protein 107)
- TP63 (tumor protein p63)
- VCL (vinculin)
- VEGFA (vascular endothelial growth factor A)
- VHL (von Hippel-Lindau tumor suppressor)
- WDR19 (WD repeat domain 19)
